Organism: Homo sapiens
Source: Harmonizome dataset GO Biological Process Annotations 2025
Set type: biological process
Association: gene-biological process associations from curated gene annotations
Measurement: association by literature curation

Genes (104):
ACE2, ADAMTS12, AGER, AGTR1, AHSG, AKNA, ALOX15, ALOX5, ANXA1, APOE, APPL1, APPL2, AREL1, ARMH4, BCL6, BCL6B, BIRC2, BIRC3, BRD4, CASP1, CASP4, CASP8, CCR2, CD300A, CD300C,
CD300E, CELF1, CMA1, CYLD, DAGLB, DHX58, ELMOD2, ERAP1, FBXL2, FCGR2B, FGR, FMNL1-AS1, FOXP1, GATA6, GGT1, GRN, HCK, HERC5, IFI16, IL1R1, IL20, IL36R, IL37, IRF1, JAK2,
LACC1, LETMD1, LRP8, LRRC19, MGLL, MYD88, N4BP1, NFE2L2, NLRP1, NLRP10, NLRP11, NLRP12, NLRP13, NLRP14, NLRP2, NLRP3, NLRP4, NLRP5, NLRP6, NLRP7, NLRP8, NLRP9, NOD2, NR1D2, PARK7,
PGAP1, PIK3AP1, PSMA6, PTGES, PTGS2, PTPN22, PYCARD, RELA, RNF135, SAMHD1, SBNO2, SELE, SEMA7A, SETD6, SHPK, SPATA2, TIRAP, TKFC, TNFSF4, TNNC1, TRAF3, TREM2, UFL1, USP18, WNT5A,
XCL1, XIAP, ZBP1, ZMPSTE24

Set: regulation of defense response
Any process that modulates the frequency, rate or extent of a defense response. (Gene Ontology, GO_0031347)
Link: http://amigo.geneontology.org/amigo/term/GO:0031347
